# PRDM13 (PR/SET domain 13)

Organism: Homo sapiens
Source: ChEA3 tissue library, other lower GI
Content: genes co-expressed with the factor in samples of this tissue

Co-expressed genes (300):
TRIM53BP, TRIM53AP, GYG1P2, RP11-432M8.9, KRT75, PRAMEF8, OR2T3, MRGPRX1, MAGEA12, IGFL1, MAGEC2, MAGEC1, TRIM49, CRIPTOP7, FOXR2, HOXC13, TRIM49C, CTD-2127O16.2, GJA8, FLG, RP11-432M8.17, SUMO2P1, LEUTX, LRRN4, CLDN16,
PRAMEF2, PRAMEF12, RP11-432M8.11, MRPL45P1, SSX1, CT47A7, WFDC9, TRIM43, TRIM49D1, IGFL1P1, RP11-688H10.1, SOSTDC1, RP1-253B10.1, AC009237.17, AC009238.7, UBTFL3, CTC-459F4.7, SPOCK2, TRIM53CP, RP11-548K12.4, PRAMEF27, PRAMEF5, TRBV5-7, AC093698.4, MARK2P5,
CDH6, TRBV5-4, RP4-789D17.4, KRT6A, MAGEA11, RP11-554D14.4, SSX2, RP11-529A4.4, PRAMEF7, RP11-366M4.19, RP11-554D14.3, CTC-432M15.3, TRBV7-4, RP11-415I12.2, H2BW1, RP11-322L17.1, AC254944.1, PRAMEF34P, EYA4, LONRF2P1, TRIM51BP, BCRP9, RP11-321E2.8, SOD2P1, AP000705.6,
OR2T2, AC002075.3, RP4-775C13.3, OR13K1P, CARS1P2, MRPL49P2, TRIM43B, MBD3L2, TRBV5-8, AC005758.1, PDSS1P2, MYL7, RP11-447G11.1, AC009237.16, UPK3B, RP11-811I15.1, TAF9P3, RP11-807H22.6, FKBP1AP2, WFDC10A, GTF3AP2, AMBN, H2AC9P, HMGN1P17, RP11-698E18.1,
WNT10A, KRTAP19-7, PRPF19P1, RARRES2P8, RP11-478L17.1, SSU72L1, SBK2, RP11-25D10.2, ABLIM1, RP11-321E2.13, RP11-548B3.3, RP11-134E15.1, OR7E19P, MBD3L3, SSU72L4, CLDN1, KRT80, KLK5, FSCB, MTND2P23, RP11-432M8.8, OR2T11, SLC6A15, OR5AW1P, DHFRP1,
TRBV7-7, SLC7A5, PDCL2, AC009238.8, TRBV17, CTB-161J7.2, CTC-534B23.1, GRIN2B, RP1-179P9.3, FAT2, OVOL3, SNRPD2P2, RP11-69L16.6, TENT5D, SLC48A1, AC104389.32, GNG5B, SSU72L6, TRIM48, ALPK2, ACTN4, SLC38A8, RGS7, RP11-466C23.5, RPL31P61,
TARDBPP1, TRBV12-2, AC090774.2, TBX20, RP11-286B5.1, RP11-167P23.4, CTD-2535P7.2, PRAMEF4, RP11-1079J22.1, RP11-1324A7.2, RP11-476J6.1, RP11-702C7.2, RP11-554D14.5, RP11-419C19.1, RP11-12D5.3, RP11-9G10.1, SELENOV, GPR45, RP11-547M24.1, NDUFB4P9, RP11-560I19.2, AKAP8P1, HIGD1AP15, RP4-663N10.2, RP11-746M1.2,
MBD3L4, RP11-252I13.1, SSX2B, NKX2-4, MAGEA3, RP11-123C21.1, EPHA7, GAL3ST3, CDH2, RP11-548K12.10, AC000362.1, TRBV12-1, PPP4R3C, TRBV12-5, OR2G6, OR51M1, TRIM49B, ZNF619P1, RNASEH1P2, RDH8, COL11A1, RP11-188I24.1, TEX36, WFDC13, CALHM4,
EMX1, FGF18, AC006262.11, ZIC2, OR2T34, HMGN3P1, SCGB1C2, RP11-735A19.2, OR51B8P, ANKRD1, RP11-1113L8.6, EPCIP, PLK2, RP5-1158E12.2, OR1F1, RP11-536C10.26, OR2W3, LCE5A, RP11-50D9.4, RP11-480D4.4, RP11-680E19.2, GRID2, RASSF8, YBX1, PRAMEF14,
LGALS14, YWHAEP1, ZIC5, VIT, ATP6V1E1P1, OR11N1P, OR10A3, CPNE4, AC079741.2, VN1R28P, RPSAP44, HMGA1P7, LL0XNC01-138C3.2, ST13P14, RP11-321E2.10, AC021876.4, ZIC4, ZFP64P1, CDK15, RP5-862P8.3, APLP1, SIGLEC30P, RP11-520B13.8, ABCA4, UCHL1,
CSE1L, BP-2171C21.5, DLX4, ZIC1, PCDHGC4, CPA4, ALX4, PODXL, PIGCP2, TRBV7-8, AC004006.2, RP11-731C17.1, NOX3, OR2T32P, CTD-2311B13.10, AC009517.2, CES5AP1, CRLS1, RP11-561N12.2, CTD-2515C13.1, SERPINB12, LSM12P1, C13orf42, PI3, KLF18,
YPEL5P1, SNRPBP1, CAPNS1, TNS4, SAMD4B, SYS1-DBNDD2, CTD-2372A4.1, OTOP1, PSMC1P4, RP11-305F5.2, POM121L2, RP11-689E3.2, NMU, USP17L13, TENM2, RP13-177J6.3, HMGN1P2, PCDHAC2, UQCRBP2, OR5P1P, RP11-241F15.5, RP5-1163L11.2, CT45A3, KLHDC7B, RP11-351I24.3
